Organism: Homo sapiens
Source: Harmonizome dataset TargetScan Predicted Conserved microRNA Targets
Set type: microRNA
Association: target gene-microRNA associations predicted using conserved miRNA seed sequences
Measurement: association by computational motif search

Genes (28):
- EPB41L5 (erythrocyte membrane protein band 4.1 like 5)
- LIMCH1 (LIM and calponin homology domains 1)
- NUS1 (NUS1 dehydrodolichyl diphosphate synthase subunit)
- SF1 (splicing factor 1)
- SIDT2 (SID1 transmembrane family member 2)
- ALDH4A1 (aldehyde dehydrogenase 4 family member A1)
- ZNF865 (zinc finger protein 865)
- NCOR2 (nuclear receptor corepressor 2)
- PLPP3 (phospholipid phosphatase 3)
- ELN (elastin)
- NOL4L (nucleolar protein 4 like)
- AGO2 (argonaute RISC catalytic component 2)
- CREB3L1 (cAMP responsive element binding protein 3 like 1)
- TNRC6B (trinucleotide repeat containing adaptor 6B)
- STC2 (stanniocalcin 2)
- CRISPLD2 (cysteine rich secretory protein LCCL domain containing 2)
- FBXO28 (F-box protein 28)
- MLEC (malectin)
- HUWE1 (HECT, UBA and WWE domain containing E3 ubiquitin protein ligase 1)
- HIF1AN (hypoxia inducible factor 1 subunit alpha inhibitor)
- NR4A2 (nuclear receptor subfamily 4 group A member 2)
- BIN3 (bridging integrator 3)
- RUNX1 (RUNX family transcription factor 1)
- CBX6 (chromobox 6)
- PODN (podocan)
- RASL10B (RAS like family 10 member B)
- INPPL1 (inositol polyphosphate phosphatase like 1)
- CARM1 (coactivator associated arginine methyltransferase 1)

Set: hsa-miR-184
Link: http://www.targetscan.org/cgi-bin/targetscan/vert_70/targetscan.cgi?mirg=hsa-miR-184
